GPR89B (Homo sapiens): relations recorded in curated interaction databases

GPR89B interacts with ADAM32 (BioGRID) [PMID 28514442, 33961781]; ADGRE5 (BioGRID) [PMID 28514442, 33961781]; ADGRG2 (BioGRID) [PMID 33961781]; AGPAT3 (BioGRID) [PMID 28514442]; APEX1 (BioGRID) [PMID 28986522]; APLNR (IntAct/BioGRID) [PMID 28514442]; AQP3 (BioGRID) [PMID 33961781]; ATP13A3 (BioGRID) [PMID 33961781]; ATP2A1 (BioGRID) [PMID 33961781, 34079125]; ATP2A3 (BioGRID) [PMID 33961781]; ATP2B2 (BioGRID) [PMID 28514442, 33961781]; AVPR2 (BioGRID) [PMID 33961781]; B4GALT3 (IntAct/BioGRID) [PMID 26186194, 28514442]; BSCL2 (BioGRID) [PMID 26186194, 33961781]; BTNL9 (BioGRID) [PMID 33961781]; C3AR1 (BioGRID) [PMID 28514442, 33961781]; C5AR1 (BioGRID) [PMID 33961781]; CCR6 (BioGRID) [PMID 33961781]; CCRL2 (BioGRID) [PMID 26186194]; CDC42 (BioGRID) [PMID 31871319]; CFTR (IntAct) [PMID 36012204]; CHRNB4 (BioGRID) [PMID 33961781]; CKAP4 (BioGRID) [PMID 34079125]; CLEC2D (BioGRID) [PMID 28514442, 33961781]; CLPP (BioGRID) [PMID 32628020].
GPR89B interacts with CMKLR1 (BioGRID) [PMID 33961781]; CMTM5 (BioGRID) [PMID 33961781]; CRELD1 (BioGRID) [PMID 33961781]; CXCR4 (BioGRID) [PMID 33961781]; DDX39A (BioGRID) [PMID 32393512]; DNAJC1 (BioGRID) [PMID 33957083]; DNAJC16 (BioGRID) [PMID 33957083]; DNAJC25 (BioGRID) [PMID 33957083]; EMD (BioGRID) [PMID 34079125]; ESR1 (IntAct/BioGRID) [PMID 31527615]; ESR2 (BioGRID) [PMID 29509190]; FNDC4 (BioGRID) [PMID 26186194]; FPR1 (BioGRID) [PMID 33961781]; FPR2 (BioGRID) [PMID 28514442, 33961781]; GABRE (IntAct/BioGRID) [PMID 26186194, 28514442]; GCGR (BioGRID) [PMID 33961781]; GDPD5 (IntAct/BioGRID) [PMID 28514442]; GPR12 (BioGRID) [PMID 33961781]; GPR17 (BioGRID) [PMID 33961781]; GPR182 (BioGRID) [PMID 33961781]; GPR21 (BioGRID) [PMID 28514442, 33961781]; GPR52 (BioGRID) [PMID 26186194, 33961781]; GRIN1 (BioGRID) [PMID 33961781]; GRPR (BioGRID) [PMID 28514442, 33961781]; HSD17B11 (BioGRID) [PMID 34079125].
GPR89B interacts with HSD3B7 (BioGRID) [PMID 34079125]; HTR2C (BioGRID) [PMID 28514442, 33961781]; IPPK (BioGRID) [PMID 28514442, 33961781]; KCNE1 (BioGRID) [PMID 33961781]; KIR2DL4 (BioGRID) [PMID 33961781]; LAMP2 (BioGRID) [PMID 34079125]; LAMP3 (BioGRID) [PMID 34079125]; LMNB1 (BioGRID) [PMID 34079125]; LPAR1 (BioGRID) [PMID 26186194, 28514442, 33961781]; LPAR6 (BioGRID) [PMID 26186194]; MALL (BioGRID) [PMID 33961781]; MARCKS (BioGRID) [PMID 34079125]; MAS1 (IntAct/BioGRID) [PMID 28514442]; NIPAL1 (BioGRID) [PMID 33961781]; NKAIN1 (BioGRID) [PMID 33961781]; NOLC1 (IntAct/BioGRID) [PMID 30021884]; NR3C1 (BioGRID) [PMID 31182584]; NTSR1 (BioGRID) [PMID 33961781]; NUP155 (BioGRID) [PMID 34079125]; OPALIN (BioGRID) [PMID 33961781]; OTULINL (BioGRID) [PMID 31056421]; P2RY1 (IntAct/BioGRID) [PMID 28514442]; P2RY12 (BioGRID) [PMID 26186194, 28514442, 33961781]; PIGN (BioGRID) [PMID 33961781]; PIGS (IntAct/BioGRID) [PMID 27173435].
GPR89B interacts with PLD3 (BioGRID) [PMID 35007762]; PLEKHA4 (BioGRID) [PMID 31091453]; POMK (IntAct/BioGRID) [PMID 32707033]; PTPN1 (BioGRID) [PMID 32877691]; RAB5C (BioGRID) [PMID 34079125]; RAB7A (BioGRID) [PMID 34432599]; RABL3 (BioGRID) [PMID 28514442, 33961781]; RETREG3 (BioGRID) [PMID 26186194]; RHOA (BioGRID) [PMID 31871319]; RHOC (BioGRID) [PMID 31871319]; RHOD (BioGRID) [PMID 31871319]; RHOG (BioGRID) [PMID 31871319]; RPN1 (BioGRID) [PMID 34079125]; RPN2 (BioGRID) [PMID 34079125]; SCN4A (BioGRID) [PMID 33961781]; SEC61B (BioGRID) [PMID 34079125]; SEC62 (BioGRID) [PMID 33961781]; SERINC1 (IntAct/BioGRID) [PMID 28514442]; SERINC2 (BioGRID) [PMID 26186194]; SIDT2 (BioGRID) [PMID 33961781]; SLC11A2 (BioGRID) [PMID 33961781]; SLC1A1 (BioGRID) [PMID 33961781]; SLC1A5 (BioGRID) [PMID 28514442, 33961781]; SLC22A4 (BioGRID) [PMID 33961781]; SLC22A9 (BioGRID) [PMID 28514442, 33961781].
GPR89B interacts with SLC24A3 (BioGRID) [PMID 33961781]; SLC39A4 (BioGRID) [PMID 26186194, 28514442, 33961781]; SLC39A5 (BioGRID) [PMID 28514442, 33961781]; SLC4A8 (IntAct/BioGRID) [PMID 28514442]; SLC5A4 (BioGRID) [PMID 33961781]; SLC5A8 (BioGRID) [PMID 28514442, 33961781]; SLC6A15 (BioGRID) [PMID 28514442, 33961781]; SLC6A20 (BioGRID) [PMID 33961781]; SLC6A5 (BioGRID) [PMID 28514442, 33961781]; SLC7A1 (BioGRID) [PMID 28514442, 33961781]; SLC7A14 (BioGRID) [PMID 33961781]; SLC7A8 (BioGRID) [PMID 33961781]; SPPL2B (BioGRID) [PMID 33961781]; ST3GAL1 (IntAct/BioGRID) [PMID 28514442]; ST7 (BioGRID) [PMID 29395067]; STRA6 (BioGRID) [PMID 33961781]; TACR1 (BioGRID) [PMID 28514442, 33961781]; TACR3 (BioGRID) [PMID 33961781]; TCTN2 (BioGRID) [PMID 26638075]; TCTN3 (BioGRID) [PMID 26638075]; TGOLN2 (BioGRID) [PMID 35696571]; TMEM169 (BioGRID) [PMID 33961781]; TMEM17 (BioGRID) [PMID 26638075]; TMEM216 (BioGRID) [PMID 26638075]; TMEM41B (BioGRID) [PMID 30352685].
GPR89B interacts with TMEM59 (BioGRID) [PMID 33961781]; TMEM63A (IntAct/BioGRID) [PMID 28514442]; TMEM63C (BioGRID) [PMID 33961781]; TRIM67 (BioGRID) [PMID 36215168]; TSPAN15 (BioGRID) [PMID 33961781]; TSPAN17 (BioGRID) [PMID 26186194, 28514442, 33961781]; TSPAN31 (BioGRID) [PMID 33961781]; TSPAN5 (BioGRID) [PMID 26186194]; TTYH1 (BioGRID) [PMID 33961781]; TXNDC15 (IntAct/BioGRID) [PMID 26186194, 28514442]; UNC93B1 (BioGRID) [PMID 30833792]; UPK1A (BioGRID) [PMID 28514442]; VAPA (BioGRID) [PMID 26496610]; VIPR1 (BioGRID) [PMID 28514442, 33961781]; VIPR2 (BioGRID) [PMID 28514442, 33961781]; VIRMA (BioGRID) [PMID 29507755]; WFS1 (IntAct) [PMID 32814053]; YIPF3 (BioGRID) [PMID 28514442, 33961781].